Organism: Mus musculus
Source: Gene Ontology annotations
Aspect: cellular component
Evidence codes: IEA electronic annotation; ISO sequence orthology

Genes annotated directly (3):
- Pidd1 (p53 induced death domain protein 1): part of, IEA; ISO
- Cradd (CASP2 and RIPK1 domain containing adaptor with death domain): part of, IEA; ISO
- Casp2 (caspase 2): part of, IEA; ISO

Further genes annotated to more specific terms (109):
Adrm1, Adrm1b, Arxes1, Arxes2, C3, Capn1, Capn2, Capns1, Capns2, Casp1, Casp3, Casp6, Casp7, Casp8, Casp9, Cfh, Cfhr4, Cfi, Cflar, Dnajb2, Elp2, Espl1, F10, F11, F2,
F3, F7, Fadd, Fcna, Fcnb, Gpaa1, Hspb1, Htra2, Ide, Immp1l, Immp2l, Masp1, Masp2, Mbl2, Pigk, Pigs, Pigt, Pigu, Plau, Plaur, Pmpca, Pmpcb, Prickle1, Proc, Psma1,
Psma2, Psma3, Psma4, Psma5, Psma6, Psma7, Psma8, Psmb1, Psmb10, Psmb11, Psmb2, Psmb3, Psmb4, Psmb5, Psmb6, Psmb7, Psmb8, Psmb9, Psmc1, Psmc2, Psmc3, Psmc4, Psmc5, Psmc6, Psmd1,
Psmd10, Psmd11, Psmd12, Psmd13, Psmd14, Psmd2, Psmd3, Psmd4, Psmd5, Psmd6, Psmd7, Psmd8, Psmd9, Psme1, Psme2, Psme3, Psme4, Pttg1, Sec11a, Sec11c, Sem1, Slc10a2, Spcs1, Spcs2, Spcs3,
Thbd, Ubqln4, Ubr1, Uchl5, Uqcrc1, Usp25, Vcp, Zfand2a, Zfand2b

GO term: endopeptidase complex
A protein complex which is capable of endopeptidase activity.
Identifier: GO:1905369
Parent terms: is a peptidase complex
Child terms with annotated genes: proteasome complex (59); caspase complex (18); mitochondrial processing peptidase complex (3); serine-type endopeptidase complex (28); separase-securin complex (2)
